Organism: Arabidopsis thaliana
Source: Gene Ontology annotations
Aspect: molecular function
Evidence codes: IDA direct assay; IEA electronic annotation; NAS non-traceable author statement

Genes annotated directly (1):
- PHS1: enables, NAS PMID:20580123; IDA PMID:23150645; IEA

GO term: 5-amino-6-(5-phosphoribosylamino)uracil reductase activity
Catalysis of the reaction: 5-amino-6-(5-phosphoribitylamino)uracil + NADP+ = 5-amino-6-(5-phosphoribosylamino)uracil + H+ + NADPH.
Identifier: GO:0008703
Synonyms: 5-amino-6-(5'-phosphoribosylamino)uracil reductase activity
Parent terms: is a oxidoreductase activity, acting on the CH-OH group of donors, NAD or NADP as acceptor
